# endoplasmic reticulum organization

Organism: Candidozyma auris
Source: Gene Ontology annotations
Aspect: biological process
Evidence codes: IEA electronic annotation

A process that is carried out at the cellular level which results in the assembly, arrangement of constituent parts, or disassembly of the endoplasmic reticulum.

Genes annotated directly (1):
- B9J08_003050: acts upstream of or within, IEA

Further genes annotated to more specific terms (4):
- B9J08_002553
- B9J08_003360
- B9J08_005283
- B9J08_005400

Identifier: GO:0007029
Synonyms: endoplasmic reticulum organisation; ER organisation
Parent terms: is a organelle organization; part of endomembrane system organization
Child terms with annotated genes: protein insertion into ER membrane (2); endoplasmic reticulum tubular network organization (2); endoplasmic reticulum membrane organization (2)
